# triglyceride metabolic process (GO:0006641)

Organism: Caenorhabditis elegans
Source: WormEnrichr library GO Biological Process AutoRIF Predicted zscore
Set type: genes predicted for the term from their co-expression with genes already linked to it

Genes (200):
cdka-1 nhr-88 F32B5.6 jip-1 fmil-1 hlh-30 cpna-5 K05F1.6 kin-1 gap-1 dkf-2 unc-9 lec-3 unc-18 pdfr-1 dgk-5 shl-1 unc-7 saeg-1 tax-6 daf-5 flp-9 nhr-1 Y54G2A.26 zfp-1
ncs-2 egl-8 cab-1 rbc-1 nep-21 pde-1 F57C7.4 clip-1 camt-1 egl-44 arcp-1 olrn-1 dop-2 lgc-39 ncr-1 ptp-3 nhx-4 dop-5 unk-1 Y71G10AR.4 npr-28 T28D6.5 DH11.5 slo-1 unc-104
mrp-1 unc-10 tyra-3 mca-3 F54G2.1 kcnl-1 seb-3 azin-1 lin-14 T12A7.2 dmsr-8 lite-1 ist-1 nlp-13 unc-36 sbt-1 F10E7.9 rpm-1 egl-4 lin-59 tmc-1 unc-43 gfrl-1 mgl-2 kvs-3
T13H5.1 egl-10 abts-3 cfi-1 C34F6.10 K09E4.4 kcc-2 unc-58 kcnl-3 cal-4 qui-1 ptl-1 pghm-1 unc-13 trp-2 dgk-1 lev-10 akap-1 aat-5 klp-4 W05F2.7 egl-19 pde-4 unc-80 sma-9
syd-1 F32B5.7 gpa-7 bug-1 nssp-70 lim-9 dlk-1 nrsn-1 clh-2 plc-1 nrx-1 par-1 VM106R.1 ncx-4 tub-2 kin-29 F46G10.2 nlp-8 egl-2 ace-2 dmsr-1 unc-73 tpa-1 hif-1 dyn-1
rbf-1 unc-16 glb-24 unc-79 mfsd-6 H10E21.5 F28C1.3 F28E10.1 tom-1 cha-1 K02F2.5 zfh-2 gbb-1 ZC581.9 nep-11 wdfy-3 marc-5 hda-4 gpa-3 sipa-1 spv-1 mpz-1 mig-39 tps-1 unc-14
mgl-3 vhp-1 gar-2 T04C9.1 snt-4 ceh-18 cca-1 nep-26 pde-3 atln-2 gbb-2 nlp-14 dnbp-1 unc-103 unc-2 lgc-56 kin-2 C26D10.6 frm-7 slo-2 mef-2 sem-4 egl-21 aex-3 F21D12.3
pitp-1 ncx-2 ZC443.4 pdf-1 R02F11.2 F20D6.8 nca-2 xbx-5 trk-1 unc-53 ckr-2 scd-2 lgc-50 exp-2 ida-1 gpcp-1 ilcr-1 fbxl-1 tent-5 rpy-1 jph-1 jnk-1 gar-1 rgs-6 H11E01.3
